TG(22:1(13Z)/18:3(9Z,12Z,15Z)/20:4(8Z,11Z,14Z,17Z))
Homo sapiens, Harmonizome dataset HMDB Metabolites of Enzymes

Link: http://www.hmdb.ca/metabolites/HMDB51811
Set type: metabolite
Association: protein-metabolite associations by manual literature curation
Measurement: association by literature curation

Genes (34):
- APOA1 (apolipoprotein A1)
- APOA4 (apolipoprotein A4)
- APOA5 (apolipoprotein A5)
- APOB (apolipoprotein B)
- APOC3 (apolipoprotein C3)
- APOE (apolipoprotein E)
- CD36 (CD36 molecule (CD36 blood group))
- CEL (carboxyl ester lipase)
- CES1 (carboxylesterase 1)
- CETP (cholesteryl ester transfer protein)
- CPT1A (carnitine palmitoyltransferase 1A)
- CPT1B (carnitine palmitoyltransferase 1B)
- CPT2 (carnitine palmitoyltransferase 2)
- DGAT1 (diacylglycerol O-acyltransferase 1)
- DGAT2 (diacylglycerol O-acyltransferase 2)
- LIPA (lipase A, lysosomal acid type)
- LIPC (lipase C, hepatic type)
- LIPE (lipase E, hormone sensitive type)
- LIPF (lipase F, gastric type)
- LIPG (lipase G, endothelial type)
- LPL (lipoprotein lipase)
- MGLL (monoglyceride lipase)
- MOGAT1 (monoacylglycerol O-acyltransferase 1)
- MOGAT2 (monoacylglycerol O-acyltransferase 2)
- MOGAT3 (monoacylglycerol O-acyltransferase 3)
- MTTP (microsomal triglyceride transfer protein)
- P4HB (prolyl 4-hydroxylase subunit beta)
- PLB1 (phospholipase B1)
- PNLIP (pancreatic lipase)
- PNLIPRP1 (pancreatic lipase related protein 1)
- PNLIPRP2 (pancreatic lipase related protein 2 (gene/pseudogene))
- PNPLA3 (patatin like domain 3, 1-acylglycerol-3-phosphate O-acyltransferase)
- PNPLA4 (patatin like domain 4, phospholipase and triacylglycerol lipase)
- SLC27A1 (solute carrier family 27 member 1)
